translation initiation factor activity (GO:0003743)
Caenorhabditis elegans, WormEnrichr library GO Molecular Function AutoRIF

Set type: genes linked to the term through PubMed papers that mention both

Genes (31):
- C25G6.3 (AMP-dependent synthetase/ligase domain-containing protein)
- ced-3 (Cell death protein 3 subunit p17)
- ced-9 (Apoptosis regulator ced-9)
- cif-1 (COP9/Signalosome and eIF3 complex-shared subunit 1)
- cul-3 (Cullin family profile domain-containing protein;Cullin neddylation domain-containing protein;Cullin-3)
- daf-15 (Raptor N-terminal CASPase-like domain-containing protein)
- daf-2 (Insulin-like receptor subunit beta;Protein kinase domain-containing protein;receptor protein-tyrosine kinase)
- eef-1A.2 (Elongation factor 1-alpha)
- egl-1 (Programmed cell death activator egl-1)
- ego-2 (BRO1 domain-containing protein)
- eif-3.F (Eukaryotic translation initiation factor 3 subunit F)
- eif-3.K (Eukaryotic translation initiation factor 3 subunit K)
- fbf-1 (Fem-3 mRNA-binding factor 1)
- gcn-2 (Eukaryotic translation initiation factor 2-alpha kinase gcn-2)
- hif-1 (Hypoxia-inducible factor 1;PAS domain-containing protein)
- him-3 (HORMA domain-containing protein)
- ife-1 (Eukaryotic translation initiation factor 4E-1;eIF-4F 25 kDa subunit)
- iff-1 (Eukaryotic translation initiation factor 5A;Eukaryotic translation initiation factor 5A-1;Translation elongation factor IF5A C-terminal domain-containing protein)
- iff-2 (Eukaryotic translation initiation factor 5A-2)
- iffb-1 (Eukaryotic translation initiation factor 5B)
- let-363 (Target of rapamycin homolog)
- mei-1 (Meiotic spindle formation protein mei-1)
- mel-26 (Protein maternal effect lethal 26;Protein roadkill)
- ned-8 (Ubiquitin-like protein NEDD8)
- pek-1 (Eukaryotic translation initiation factor 2-alpha kinase pek-1)
- pgl-1 (Guanyl-specific ribonuclease pgl-1)
- pha-4 (Defective pharyngeal development protein 4)
- rib-2 (Exostosin-like-3 homolog)
- rrf-1 (RNA-directed RNA polymerase)
- rsks-1 (Ribosomal protein S6 kinase beta)
- sqrd-1 (FAD/NAD(P)-binding domain-containing protein;Pyr_redox_2 domain-containing protein;Sulfide:quinone oxidoreductase, mitochondrial)
